Compounds and their targets, Probes & Drugs
Organism: Homo sapiens
Each line gives the genes, then the name.

MAP3K9 (biochemical pActivity 7.31; cellular pActivity 6.46) -> CHEMBL517743
MAP3K9 (biochemical pActivity 7.42); MAP3K11 (biochemical pActivity 7.19) -> CEP-1347
MAP3K9 (inhibitor) -> CEP-1347
MAP4K1 (biochemical pActivity 10.17) -> PD128074
MAP4K1 (biochemical pActivity 10.43) -> (3S,4R)-GNE-6893
MAP4K1 (biochemical pActivity 5.12); FLT3 (biochemical pActivity 6.35) -> PD242417
MAP4K1 (biochemical pActivity 5.23; cellular pActivity 5.92) -> HPK1-IN-8
MAP4K1 (biochemical pActivity 5.3; cellular pActivity 5.3) -> HPK1-IN-19
MAP4K1 (biochemical pActivity 6.26) -> HPK1-IN-34
MAP4K1 (biochemical pActivity 7.52); NOX1 (cellular pActivity 6.75) -> ML171 Analog
MAP4K1 (biochemical pActivity 7.6) -> PD243224
MAP4K1 (biochemical pActivity 8.07); MAP4K3 (biochemical pActivity 5.5); NOX1 (cellular pActivity 6.62) -> PD220040
MAP4K1 (biochemical pActivity 9.15) -> NDI-101150
MAP4K1 (biochemical pActivity 9.1; cellular pActivity 6.54) -> HPK1-IN-4
MAP4K1 (cellular pActivity 5.37) -> PD216547
MAP4K1 (cellular pActivity 6.18) -> PD216548
MAP4K1 (cellular pActivity 6.76) -> PD216543
MAP4K1 (cellular pActivity 6.84) -> PD216545
MAP4K1 (cellular pActivity 7.24) -> PD216542
MAP4K1 (cellular pActivity 7.33) -> PD216532
MAP4K1 (cellular pActivity 7.34) -> PD216544
MAP4K1 (cellular pActivity 7.4) -> PD216546
MAP4K1 (cellular pActivity 7.44) -> PD216539
MAP4K1 (cellular pActivity 7.55) -> PD216540
MAP4K1 (cellular pActivity 7.8) -> PROTAC HPK1 Degrader-1
MAP4K1 (inhibitor; biochemical pActivity 10.3; cellular pActivity 7.5) -> PF-07265028
MAP4K1 (inhibitor; biochemical pActivity 9.6; cellular pActivity 6.34) -> HPK1-IN-3
MAP4K2 (biochemical pActivity 7.43); MAP3K7 (biochemical pActivity 5.57) -> TL4-12
MAP4K3 (biochemical pActivity 8.52; cellular pActivity 6.46) -> HPK1/GLK-IN-1
MAP4K4 (biochemical pActivity 4.06) -> Pyrrolo[2,1-f][1,2,4]triazin-4-amine
MAP4K4 (biochemical pActivity 5.82); TGFBR1 (cellular pActivity 9.1) -> TGFβRI-IN-3
MAP4K4 (biochemical pActivity 6.12) -> BDBM50011552
MAP4K4 (biochemical pActivity 6.23) -> BDBM50011553
MAP4K4 (biochemical pActivity 7.09) -> PD174477
MAP4K4 (biochemical pActivity 7.82; cellular pActivity 6.33) -> MAP4K4-IN-3
MAP4K4 (biochemical pActivity 8.14) -> PD128688
MAP4K4 (biochemical pActivity 8.43) -> GNE-495
MAP4K4 (biochemical pActivity 8.85) -> PD128421
MAP4K4 (inhibitor; biochemical pActivity 7.77) -> PMID24673130C26
MAPK1 (binding agent; biochemical pActivity 4.89) -> ERK inhibitor III
